Organism: Homo sapiens
Source: ChEA3 tissue library, urinary
Content: genes co-expressed with the factor in samples of this tissue

Co-expressed genes (300):
LHX1, SCUBE3, DNALI1, DACT2, CCDC198, CLEC18C, CLEC18A, BMP7, DOC2B, SMTNL2, DOK6, OPCML, HNF1B, LHFPL3, CLEC18B, ADAMTS15, ADAMTS16, EMID1, TSPAN12, SLC32A1, SOST, CRB2, PNMA3, KIRREL2, NPHS1,
ELFN1, CXXC5, MST1L, ITM2C, TRIB2, IL17RD, WT1, METTL9, DNMT3A, DACH1, RP11-366M4.14, EPB41L5, CADM1, KBTBD11, EFHC2, USP51, CLCN5, GPC3, TSC22D1, HOXB8, BCAM, ARNT2, ZBED3, CLIC5, DDAH2,
QPRT, FGFR4, RASSF10, TCF21, IRX1, CLDN19, FMN1, POU3F3, HOXD8, MAFB, LAMA1, GRIN2A, ID4, FLRT3, NPHS2, LGR4, FZD4, DCDC2, IFT88, NPNT, KCNC3, ERBB4, SIM1, LRRIQ1, DDN,
FAM171A1, RCBTB2, MST1P2, OLFM3, BBS1, UGT3A1, MNS1, TRIM44, NRIP2, SPATA13, NDUFA5, NEBL, ARHGAP24, ID2, SEMA3D, GUCY1B1, ARGLU1, KLHL1, LRRTM1, MPC2, KCNH3, CFAP43, CTDSPL, PTPRO, DPP4,
TMEM178A, ZNF467, NDFIP1, KLHL14, C6orf118, RIMBP2, SPOCK2, PLXNA4, SLC5A8, VAV3, KIF12, EDN3, CTTNBP2, RGL3, SLC2A11, TNNI1, ARMC3, PARD3B, POU3F4, KLHDC2, PLPPR1, BDH2, CA4, BORCS7, WDR91,
MST1, GPRC5B, CFAP91, VIL1, HOXD4, RAB11FIP2, FREM1, JAG1, LRRC75B, FZD1, CARMIL1, TEX26, GDF11, KCTD1, ZNF618, ACAA2, HMGN3, CTDSP1, AIF1L, NREP, GPX7, ING4, C18orf63, CHRNA4, SEMA4G,
ATXN7L3B, CALCA, RET, PALM, CCDC160, PAX8, CXCL12, C1QTNF3, SMO, THSD7A, CCDC8, NPR1, MAGEH1, CRYGN, MAP3K1, HNF4A, FRAS1, EPOR, NPAS3, ANK3, ITM2B, CETN2, RHOBTB1, FRMD1, BMPR1B,
YTHDC1, PDE6B, TMEM52B, LMBRD1, HS3ST3B1, BSCL2, CDKN1C, NOVA1, CLDN10, HLA-DMB, ZSCAN18, FGFR2, NRXN2, DPP6, IQCK, HDHD2, COL4A4, MIA2, VAMP2, MYEF2, MAPK15, AF186192.5, MECOM, FMO1, PPARA,
ARSD, VASN, EPM2AIP1, PANK1, MAP9, SKIDA1, SALL1, NES, RIPPLY1, NDN, CLDN3, PRLR, MGAT3, CDH6, SEC62, SOSTDC1, CADM4, ZMAT1, CYS1, NR2F2, IDH2, TEKT2, TPPP3, MAPK4, DEPTOR,
PKDCC, PDK2, PHYHIPL, ADD3, ADHFE1, TMEM72, CLUL1, HNF4G, HDAC6, SSBP3, CPAMD8, ARMH4, ARHGEF3, PLXNB1, ATP12A, EMX1, BACE1, TSPAN9, KLC4, MTFR1L, PCDH17, NEDD4L, ZNF827, HOXD3, TFDP2,
BIN1, TIA1, PARD6B, LYRM9, SYF2, FRMD4A, PNMA8A, RPS6KA6, NKAIN4, TFEC, VWA3A, CFDP1, PODXL, IRX2, PCSK1, MIR1915HG, HPN, CA10, MAL, RTF1, EDDM3B, TAS2R2, APLNR, HOXA7, VEPH1,
THNSL2, EPHX2, GRB14, LGI2, NHERF2, CFAP52, ANGPT1, SYNDIG1, MPHOSPH8, ACSM3, C1orf210, ARL3, FAM110B, SEMA3B, ZNF454, ACP3, CFAP46, HS6ST1, DYNC2I1, PFDN5, IFT74, MAGED2, PKP4, USH1C, PATZ1

Transcription factor: EMX2 (empty spiracles homeobox 2)
